succinyl-CoA hydrolase activity
Xenopus laevis, Gene Ontology annotations

Catalysis of the reaction: H2O + succinyl-CoA = CoA + H+ + succinate.

Identifier: GO:0004778
Parent terms: is a acyl-CoA hydrolase activity
Aspect: molecular function
Evidence codes: IEA electronic annotation

Genes annotated directly (1):
- acot8.S (acyl-CoA thioesterase 8 S homeolog): enables, IEA
